# Prostatic Neoplasms

Organism: Homo sapiens
Source: Harmonizome dataset HuGE Navigator Gene-Phenotype Associations
Set type: phenotype
Association: gene-phenotype associations by automated GWAS curation
Measurement: genetic association by text-mining

Genes (997):
NDUFB5, CXCL8, AKR1C2, ATG5, CBS, ALPK1, SLC6A4, CYP2D6, ERG, PAMR1, KLF6, IGFBP6, CIDEB, FGFR2, NDUFAF2, SKAP1, CAV1, CCR5, CASP9, GHRH, CASP1, LPL, H2AX, UGT1A1, TNFSF9,
IGF2-AS, HSD17B3, PSAP, RPS6KA2, PCDHA1, MGST3, CYP27A1, CSF1, MMAB, MAD2L2, RAD51C, LZTS1, LIG4, SRD5A1, SLC25A12, CLEC16A, POU1F1, CYP4F2, GSTK1, KMT2C, GNAS, SLC2A8, IGF2, TXNRD3, HPCX,
CASR, HADHA, CRP, KLK13, ATP5PF, BIK, UQCRFS1, HMGA2, PIK3C2G, MTR, ROBO1, PIK3R2, APEX1, PPP1R14A, IL13, UGT2A3, AKT1S1, ALDH3A1, ADAMTS9, PRKAG2, SIRPB1, UGT1A9, MT-ND3, APC, BUD13,
GSTA5, ERBB4, MTHFR, MED13, LPAL2, GSTM4, SDHB, FOXO3, GDF15, BACH2, TSC1, RPS6KA1, UGT3A2, DHCR7, ESR1, FUT2, MLST8, MSMB, KDM6A, NOX1, DHDH, EPHB2, MIR605, ICAM1, FH,
RET, SIRT6, SSTR4, FAM111B, AGT, UGT1A10, FASN, MIF, GEMIN4, USP7, EPHX1, INSR, ZNF718, IRF3, PTTG1, PRDX3, CSNK1E, GSTM5, IL2, SERPINA1, AIP, HLA-A, ALDH8A1, SH3GL1, VDR,
ABCE1, KRAS, STAT3, TLR10, TET2, ALDH3B2, AR, GSTM1, PPFIBP1, PPARGC1A, PON1, UGT1A, ADCY5, BHLHA15, TCF20, ESR2, IL6, GPX3, GLRX, FXN, MAP4K3, NDUFC2, APTX, HSD17B2, CDKN2A,
ADH5, JAZF1, PON3, NDUFB9, MIR27A, MMP7, TIRAP, SSTR3, IRAK1, STAT1, ADAR, PIK3R5, NCOA3, CYP11A1, BCCIP, E2F6, SLC2A2, CYP2C9, MSH2, SORCS2, SLC2A4, ALDH3A2, DDB1, PDE11A, PYROXD2,
IL6ST, PRL, GSTCD, SELENOF, ERBB2, MYCN, NPAS2, CASP5, RPS6KA6, MARS1, CXCR4, WFS1, SREBF2, CREB5, UGT2B28, CCR2, C1QTNF6, SYK, RAPGEF5, MYH11, CERS4, HOXB13, ALDH1A1, ATP5PB, NUDT11,
RFC1, AKT3, GATA1, CYP7B1, KLK6, SPOP, PLAU, NDUFS6, GSTT1, MMP2, SLC30A9, GPX1, ATP5F1C, IGFBP2, IGFBP1, XRCC5, CRY2, ERCC6, PGR, MRE11, NDUFB2, RNASE1, PRNCR1, BAK1, CDKN1A,
CXCL12, ZNF263, ROBO2, HPN, CYP2A7, IL2RA, RAD50, TPMT, COX4I2, ACACB, COL18A1, XRCC3, GSTO2, PDIA3, ALDH2, LMTK2, FBXO32, RASSF1, WRN, ZFHX3, TLR2, MACROH2A2, ARHGDIB, TP53AIP1, SERPINB5,
IL1RN, USP10, MINPP1, OGG1, GLO1, TERT, DNMT3B, FGFR3, LRATD2, ALDH9A1, STK11, LHB, SEMA3F, TYR, SSTR2, IGFALS, ANK2, IGFBP5, SLC45A3, CPNE3, SMAD3, SHBG, AHR, ITGA2, PRLR,
BARD1, IGF2BP2, CTSB, IFNK, HLA-C, THBS1, MGMT, CTBP2, GNB3, PARP1, ICAM5, PXN, MMP3, CCL17, THADA, FMO1, IL4, COMT, SULT1C2, NDUFS1, ACVR2A, MCAT, CYP26A1, TYMS, GSTA4,
PPARA, IRAG1, UQCRB, NR1I2, GCLM, PPARGC1B, SLC19A1, RAD52, ALDH18A1, CYP8B1, NFE2L2, GPX6, NFYB, LHCGR, CYP1A2, FAS, TLR7, SULT1E1, IL12RB2, SSTR1, TIMP1, ATP5MC2, SLC30A8, KIF5A, NDUFB6,
TGFBR2, VEGFA, TGFB3, ALDH1A3, CEP152, GATA2, TES, CXCR2, MIR499A, MMP16, DCLRE1C, CYP26C1, ZNF462, MAPKAP1, ZPR1, TLR4, NAT2, CTSH, PALB2, ARMS2, ALDH4A1, FTO, C2, FGF3, GSTT2,
PCA3, UGT1A6, CGA, CYP3A7, PER2, HNF1B, MYO3B, BABAM2, PIK3C3, UNG, TP53BP2, BTNL2, KLK10, SLC16A6, KLK1, ERCC1, IGF1R, CLOCK, IGF1, TLR6, CDC27, SART1, TAGLN, TNFSF10, HSPA1L,
CCND1, CYP2R1, CD226, LCT, RHEB, SLC2A5, NEIL3, TTPA, ITGAL, CD14, NQO1, ID3, XPR1, PPARG, CDON, UGT2B17, HIF1A, ABCB1, INHA, CYP11B2, ADIPOR2, ALDH1B1, SDHA, SRD5A2, ESRRB,
NOTCH2, NR3C1, BMPR1B, INS, ADH1C, ADIPOQ, CYP3A43, COX6C, PPP2CA, MLXIPL, XRCC1, SLC30A2, PRKAG1, FOLH1, KLK12, BAX, MACROD2, CASC8, SEMA4D, CYP3A4, SULT1C3, ACACA, IGHG2, TCN2, FADS2,
SOD1, VHL, DNMT3A, TNFRSF1A, DHFR, MYD88, ATP5PO, SERPINB10, HP, TXNRD2, BIRC5, G6PC2, MMP9, LTA, PRDX1, ALOX5AP, FOXP3, GSTM2, MTNR1B, IGFBP4, INHBA, IRS2, SULT1A1, UGT2A1, NCOA4,
FSHR, TH, ZBTB20, LGALS3, CASP4, TGFBR1, RAD51B, PER1, NFYA, CRY1, CCNH, EGFR, SLC22A2, DDIT4L, KLRG2, CCL5, POLI, AKR1C3, GATA3, BNIP1, KRT8, FDFT1, ARMC2, HSD3B2, CYP46A1,
CHGA, MSH6, SELENOK, CLPTM1L, CAT, RICTOR, BLM, ITPR2, TIMP2, DAP3, UGT2B11, NOS1, MAOA, PACSIN2, MDM4, LPA, KLK14, ACT, BCAS1, BRAF, BCL2L13, ADRB2, PIK3R3, MX1, PSD3,
LIG3, ITGA6, ALDH7A1, CYP2A13, DLC1, PER3, XPC, PODXL, MAP4, TP53BP1, UGT2B10, IL10, GSTP1, CYP27B1, NCOA1, MSH3, GLRX5, SLC17A6, CDKN2B, MGAT4C, PAH, PIK3CB, ERCC5, PRDX6, GSTO1,
TRPV6, FANCG, ALAD, COX7A2L, MMP1, GNRHR, MDM2, GSK3B, IL2RB, GADD45G, TNFRSF10A, IL5, KLK4, EPHX2, SLC27A1, MED12, LTA4H, IGF2R, TPT1, ECHDC1, ANKRD55, NAT1, HERC2, MDC1, CYP3A5,
ADH1B, HSD17B4, CYP51A1, RPS6KA4, PTGS2, CCL2, HSD17B1, FASLG, UCP2, SOD3, ALOX12, INHBB, ANXA2, APOE, PDLIM5, GP6, ERCC4, PRKAB2, MGST2, RYR1, TTLL1, BGLAP, TGFBR3, BRCA1, KLK11,
SOX5, KAT2B, PPP2R2A, RAD9A, FOXP4, PRG2, SLC27A6, FHIT, MAPK1, BRCA2, CYBB, CCN1, CDKN1B, CCHCR1, MUC1, GPX5, CYP2B6, CPA4, KCNQ1, RHBDL2, CAV2, TUB, IFIH1, GSPT2, F13A1,
NR1I3, ARVCF, MAT1A, EZHIP, GCLC, FGFBP3, TSC2, SLC2A1, SEMA3B, ABCA1, NDUFA5, DDIT4, MED1, SERPINE1, ATP5MF, TXN, NDUFS4, MTAP, PSCA, MTSS1, MTOR, ADH6, RMI1, CYP2C18, KCNJ11,
CXCR1, TCN1, COL4A2, OAS1, RFX6, CASP10, RAD21, BRIP1, SLCO1B3, NKX3-1, BCL2L1, ALDH5A1, IL16, ITGB3, EHBP1, CHMP2B, ATM, GSTA2, AKT1, GALNT18, ERCC3, TMEM163, MC1R, CTNNB1, MPO,
SPP1, CHST11, SLC27A4, KLK5, RPS6KB2, SHANK3, EGF, CYP19A1, ERBB3, CDK7, SULT2B1, BCL2, MC2R, SCARB1, KLK8, TCF7L2, TNRC6B, APOA5, PTPN22, NFE2L3, SH2B2, TACC2, HPC3, SLCO2B1, BICD1,
PDF, ABL2, SULT4A1, ATF7IP, LEPR, DAB2IP, MANSC1, NFKB1, PIK3R1, PDPK1, MMUT, TP63, PGK1, GPX7, SLC5A1, ALDH6A1, NAA25, POU5F1B, CYP2F1, FGFR4, NCOA2, SLC30A10, MYC, PRKAG3, EZH2,
SULT2A1, ARNT, LDAH, FCGR3A, MT2A, PMS2, ATP5F1A, GSTZ1, SCN8A, NDUFB8, MICOS13, IRS1, TOX, SHMT1, CASP3, FANCD2, XPA, SLC39A9, LSAMP, SLC22A3, UGT3A1, PPARD, GSS, GPX2, TSPAN8,
ARL11, BID, TBCA, KIF2B, ACP2, FCGR2A, BMP5, KDR, DHRS2, REV3L, SMC5, MSR1, EPDR1, SELENBP1, CDKAL1, ACE, PIK3R4, GSTA3, ITGB1, E2F5, TLR9, PRKAA2, IL1A, TLR1, MAPT,
CDH1, C2orf80, PTGES2, PIK3AP1, PIP4K2C, GSTM3, SLC39A13, JAK2, IL21, SST, TLR8, MAGED1, MAP3K7, CYP2S1, KLK2, RXRA, CYP2C19, PON2, CASP6, KIFAP3, NDUFV2, ADH1A, ALDH3B1, TMPRSS2, PARP2,
PRDX2, SULT1B1, ENDOU, PRKAB1, KALRN, CYP2A6, CFH, HIF1AN, SLC30A5, HSD3B1, ESCO1, ITGAV, FGF23, IL18, VPS52, CAMK1D, XRCC6, SDHC, FSHB, UGT2B7, NDUFA10, ERCC2, NF2, AGTR1, RXRB,
SLC39A12, PIK3C2A, PLCB1, KLK9, VKORC1, GHRHR, RPN1, RPS6KA3, SLC39A10, GCNT2, CHEK2, MIR146A, MGST1, FSTL1, PRKDC, MAP2K4, SSTR5, NOS3, SLC27A2, TGFB1, ACADL, CYP17A1, RPS6KA5, AIFM1, DHRS9,
FLT1, GLRX2, GPX4, ANXA4, NDUFS5, IGBP1, PRDX5, PTK2, NDUFV3, SLC38A4, ADH7, MON1B, IL1B, RNASEK, RUNX1, BNC2, MTHFD1, RAD51, FMO3, CYP1A1, TLR5, RAF1, XRCC4, SERPINA3, CRACD,
ACSL6, RNASEL, GSR, HHEX, IRAK4, KLK3, MTRR, CASP8, KLK15, HLA-DRB1, PCGEM1, SOD2, SULT1A2, PVT1, PSMD7, GSTA1, SLC27A3, TPD52, MIR196A2, GNRH1, FRZB, AURKA, ELAC2, CNTN1, NXPH1,
NOS2, APOL3, CYP24A1, RPS6KB1, TANC1, BNIP3L, NCAM1, IDE, PTEN, FMN1, ADH4, ETV1, CASP7, RAD17, LILRA3, EP300, MLH1, PCGF2, TNFRSF11B, EEFSEC, HAO2, TIMELESS, ACVR1, CDH13, GPRC6A,
SLC5A8, GC, CYP1B1, LIPC, GNMT, IGFBP3, MIR149, RPTOR, PRKAA1, SLC2A12, UGT1A8, ACTN2, ZNF652, PRKCI, PRKCQ, CX3CR1, NFYC, HFE, PIK3C2B, TIMP3, BTBD10, COX7B2, EIF4EBP2, UGT2B15, CAPN10,
EMSY, TP73, LRP2, SEC14L2, PIK3CD, C1QA, NDUFS2, UGT2B4, CYP2E1, PRDX4, NQO2, CFTR, CASP2, AXIN2, PTPN2, EMP3, CYP26B1, ABCG2, TNFRSF10B, LDLRAD1, SREBF1, NDUFA9, MUTYH, NUDT10, FGF10,
JUND, FAM111A, RBFOX2, ALDH1L1, GGT1, CASP14, TXNRD1, CD44, PIK3CA, FADS1, GADD45B, ALOX5, MITF, FGF2, SLC5A2, QARS, MYEOV, ADIPOR1, TNF, AMACR, SLC25A37, RACGAP1, NBN, NFE2L1, TP53,
SLC39A8, POMC, LEP, SLC30A7, ALDH1A2, FGF6, NSMCE2, COX7A2, SLC30A6, CUBN, ZHX2, GADD45A, GHR, MTCP1, MYRF, UGT8, SELENOP, TLR3, PIK3CG, HSD17B12, KLK7, BMAL1
